mitochondrial mRNA 3'-end processing
Homo sapiens, Gene Ontology annotations

Any process involved in forming the mature 3' end of an mRNA molecule that derives from the mitochondrial genome.

Identifier: GO:0090616
Parent terms: is a mitochondrial RNA 3'-end processing; is a mRNA 3'-end processing; is a mitochondrial mRNA processing
Aspect: biological process
Evidence codes: IBA biological aspect of ancestor; IEA electronic annotation

Genes annotated directly (2):
- ANGEL1 (angel homolog 1): involved in, IBA
- ANGEL2 (angel homolog 2): involved in, IBA; IEA
